Organism: Homo sapiens
Source: miEAA, miRTarBase mature

microRNAs (5):
- hsa-miR-124-3p
- hsa-miR-1307-3p
- hsa-miR-23a-3p
- hsa-miR-24-3p
- hsa-miR-92a-3p

microRNA set: NEK6
